Organism: Homo sapiens
Source: Enrichr library lncHUB lncRNA Co-Expression
Set type: genes whose expression correlates most with the named gene across public RNA-seq samples
Resource: https://amp.pharm.mssm.edu/lnchub/

Genes (100):
- ADAM20 (ADAM metallopeptidase domain 20)
- AGO3 (argonaute RISC catalytic component 3)
- ANKAR (ankyrin and armadillo repeat containing)
- ANKRD36 (ankyrin repeat domain 36)
- ANKRD36B (ankyrin repeat domain 36B)
- ANKRD44 (ankyrin repeat domain 44)
- ANKRD61 (ankyrin repeat domain 61)
- ARID1B (AT-rich interaction domain 1B)
- ATAD2B (ATPase family AAA domain containing 2B)
- BAZ2B (bromodomain adjacent to zinc finger domain 2B)
- BDP1 (BDP1 general transcription factor IIIB subunit)
- BIRC6 (baculoviral IAP repeat containing 6)
- BLTP1 (bridge-like lipid transfer protein family member 1)
- BRWD1 (bromodomain and WD repeat domain containing 1)
- C11orf65 (chromosome 11 open reading frame 65)
- C6orf163 (chromosome 6 open reading frame 163)
- CCDC144A (coiled-coil domain containing 144A)
- CHD9 (chromodomain helicase DNA binding protein 9)
- DGKH (diacylglycerol kinase eta)
- EBLN2 (endogenous Bornavirus like nucleoprotein 2)
- ERCC6L2 (ERCC excision repair 6 like 2)
- FSIP2 (fibrous sheath interacting protein 2)
- GCNT7 (glucosaminyl (N-acetyl) transferase family member 7)
- GDAP2 (ganglioside induced differentiation associated protein 2)
- GPR18 (G protein-coupled receptor 18)
- GPR52 (G protein-coupled receptor 52)
- HAPSTR1 (HUWE1 associated protein modifying stress responses)
- INO80D (INO80 complex subunit D)
- INTS6 (integrator complex subunit 6)
- JMJD1C (jumonji domain containing 1C)
- KCNRG (potassium channel regulator)
- KMT2C (lysine methyltransferase 2C)
- LCOR (ligand dependent nuclear receptor corepressor)
- LNPEP (leucyl and cystinyl aminopeptidase)
- MBD5 (methyl-CpG binding domain protein 5)
- MON2 (MON2 regulator of endosome-to-Golgi trafficking)
- MYCBP2 (MYC binding protein 2)
- MYSM1 (Myb like, SWIRM and MPN domains 1)
- N4BP2L2 (NEDD4 binding protein 2 like 2)
- NFAT5 (nuclear factor of activated T cells 5)
- NHLRC2 (NHL repeat containing 2)
- NKTR (natural killer cell triggering receptor)
- NOTCH2NLA (notch 2 N-terminal like A)
- OCLM
- OR13C3 (olfactory receptor family 13 subfamily C member 3)
- OR13C4 (olfactory receptor family 13 subfamily C member 4)
- OR13D1 (olfactory receptor family 13 subfamily D member 1)
- OR1B1 (olfactory receptor family 1 subfamily B member 1)
- OR1L6 (olfactory receptor family 1 subfamily L member 6)
- PBOV1 (prostate and breast cancer overexpressed 1)
- PHC3 (polyhomeotic homolog 3)
- POU5F2 (POU domain class 5, transcription factor 2)
- PROX2 (prospero homeobox 2)
- PUS7L (pseudouridine synthase 7 like)
- RC3H1 (ring finger and CCCH-type domains 1)
- RICTOR (RPTOR independent companion of MTOR complex 2)
- SHPRH (SNF2 histone linker PHD RING helicase)
- SMG1 (SMG1 nonsense mediated mRNA decay associated PI3K related kinase)
- SPDYE1 (speedy/RINGO cell cycle regulator family member E1)
- SPDYE16 (speedy/RINGO cell cycle regulator family member E16)
- SPDYE5 (speedy/RINGO cell cycle regulator family member E5)
- SPMIP2 (sperm microtubule inner protein 2)
- SREK1 (splicing regulatory glutamic acid and lysine rich protein 1)
- SUMO4 (small ubiquitin like modifier 4)
- TAS2R13 (taste 2 receptor member 13)
- TAS2R19 (taste 2 receptor member 19)
- TAS2R20 (taste 2 receptor member 20)
- TAS2R3 (taste 2 receptor member 3)
- TAS2R30 (taste 2 receptor member 30)
- TAS2R31 (taste 2 receptor member 31)
- TAS2R4 (taste 2 receptor member 4)
- TAS2R43 (taste 2 receptor member 43)
- TAS2R46 (taste 2 receptor member 46)
- TAS2R50 (taste 2 receptor member 50)
- TET2 (tet methylcytosine dioxygenase 2)
- TMEM161B (transmembrane protein 161B)
- TNRC6B (trinucleotide repeat containing adaptor 6B)
- TRIM13 (tripartite motif containing 13)
- TYW5 (tRNA-yW synthesizing protein 5)
- UBN2 (ubinuclein 2)
- USF3 (upstream transcription factor family member 3)
- USP45 (ubiquitin specific peptidase 45)
- VPS13B (vacuolar protein sorting 13 homolog B)
- VPS13C (vacuolar protein sorting 13 homolog C)
- WDPCP (WD repeat containing planar cell polarity effector)
- ZBTB20 (zinc finger and BTB domain containing 20)
- ZBTB37 (zinc finger and BTB domain containing 37)
- ZMYM2 (zinc finger MYM-type containing 2)
- ZNF141 (zinc finger protein 141)
- ZNF292 (zinc finger protein 292)
- ZNF451 (zinc finger protein 451)
- ZNF460 (zinc finger protein 460)
- ZNF493 (zinc finger protein 493)
- ZNF518A (zinc finger protein 518A)
- ZNF717 (zinc finger protein 717)
- ZNF782 (zinc finger protein 782)
- ZNF808 (zinc finger protein 808)
- ZNF81 (zinc finger protein 81)
- ZNF852 (zinc finger protein 852)
- ZNF91 (zinc finger protein 91)

Gene set: MYCBP2-AS2
